Organism: Caenorhabditis elegans
Source: WormBase phenotype annotations

Genes whose perturbation gives this phenotype (16):
- dsh-2 (DiSHevelled related): (RNAi) WBPaper00005375
- egl-20 (Protein Wnt): (allele) WBPaper00004436
- gad-1 (Gastrulation defective protein 1): (allele) WBPaper00003128
- gsk-3 (Glycogen synthase kinase-3): (RNAi) WBPaper00005375
- lin-17 (Frizzled-4): (allele) WB:WBVar00089659
- mes-1 (Protein mes-1): (RNAi) WBPaper00005375
- mig-14 (Protein wntless homolog): (allele) WBPaper00004436
- mig-2 (Ras-related C3 botulinum toxin substrate 1;Signal recognition particle protein): (RNAi) WBPaper00005104
- mig-5 (Segment polarity protein dishevelled homolog mig-5): (RNAi) WBPaper00033015; (RNAi) WBPaper00005375
- mom-1 (Protein-serine O-palmitoleoyltransferase porcupine): (allele) WBPaper00002871
- oma-1 (CCCH-type zinc finger protein oma-1): (allele) WBPaper00005930
- src-1 (Tyrosine protein-kinase src-1): (RNAi) WBPaper00005375
- T16H12.9 (uncharacterized protein): (allele) WB:WBVar00250318
- vps-26 (Vacuolar protein sorting-associated protein 26): (allele) WB:WBVar00250513
- vps-29 (Vacuolar protein sorting-associated protein 29): (allele) WB:WBVar00250318
- vps-35 (Vacuolar protein sorting-associated protein 35): (allele) WBPaper00038522

Further genes annotated to more specific terms (121):
act-5, ama-1, apr-1, arf-1, arf-5, arf-6, aspm-1, bar-1, bub-1, cam-1, cdc-25.1, cdc-37, cdc-48.3, cdc-5L, ced-4, cel-1, cerk-1, ces-1, ces-2, cey-2, ciao-1, cir-1, cnt-2, csnk-1, cyd-1,
cye-1, cyp-31A2, dhs-4, dnj-11, drsh-1, dxbp-1, dyn-1, eif-4A3, eif-6, emb-8, F30A10.9, F31C3.6, F43G9.14, F43G9.19, fasn-1, fzy-1, gpr-1, gpr-2, ham-1, him-1, his-9, hmp-2, hrpr-1, ipla-1, jmjc-1,
K04F10.7, K06A5.2, klp-15, klp-16, let-355, let-504, let-526, lin-35, lin-44, lin-5, lin-53, lit-1, lmn-1, M117.3, mab-5, mat-3, mom-2, mom-5, msh-6, mter-4, nmy-2, npp-12, npp-2, nrd-1, pab-1,
par-1, par-2, par-3, par-5, par-6, pkc-3, pod-2, pop-1, psf-2, rab-5, rnt-1, rpl-27, rpl-30, rpl-31, sec-12, sep-1, serr-1, skr-1, skr-2, snx-3, stn-1, syf-1, sys-1, T23G11.4, T23G4.128,
T23H2.3, T25G3.3, tat-5, tbb-2, tbcd-1, teg-4, tlp-1, top-1, uba-2, unc-37, usp-5, W10C8.17, wrm-1, Y105E8A.14, Y34D9A.7, Y47D9A.1, Y71F9B.2, zen-4, zyg-10, zyg-11, zyg-8

Phenotype: cell division polarity variant
Any variation in the orientation of the physical partitioning and separation of a cell into daughter cells compared to control.
Identifier: WBPhenotype:0001235
Parent terms: is a cell division variant
Child terms with annotated genes: asymmetric cell division variant (121); somatic gonad precursor symmetrical sisters (10)
